Organism: Xenopus laevis
Source: Alliance of Genome Resources disease annotations
Evidence codes: IEA electronic annotation

Associated genes (2):
- gm2a.L (GM2 ganglioside activator L homeolog): implicated via orthology, IEA based on GM2A (Hsa)
- gm2a.S (GM2 ganglioside activator S homeolog): implicated via orthology, IEA based on GM2A (Hsa)

Further genes annotated to more specific terms (2):
- hexb.L (hexosaminidase B (beta polypeptide) L homeolog)
- hexb.S (hexosaminidase B (beta polypeptide) S homeolog)

Disease: GM2 gangliosidosis
A gangliosidosis that is characterized by excessive accumulation of ganglioside GM2 and related glycolipids in the lysosomes.
Identifier: DOID:3321
Synonyms: G(M2) Gangliosidoses; GM2 gangliosidose; GM2 gangliosidoses; GM>2< gangliosidosis
Parent terms: is a gangliosidosis
Child terms with annotated genes: Tay-Sachs disease (2); Sandhoff disease (2)
